Organism: Homo sapiens
Source: Enrichr library BioPlex 2017
Set type: proteins that physically interact with the named protein or belong to its complex
Resource: http://bioplex.hms.harvard.edu/

Genes (19):
- PLVAP (plasmalemma vesicle associated protein)
- CSGALNACT2 (chondroitin sulfate N-acetylgalactosaminyltransferase 2)
- ICAM3 (intercellular adhesion molecule 3)
- ITGAV (integrin subunit alpha V)
- PLTP (phospholipid transfer protein)
- MAN2A2 (mannosidase alpha class 2A member 2)
- B3GALNT1 (beta-1,3-N-acetylgalactosaminyltransferase 1 (Globoside blood group))
- SLC39A4 (solute carrier family 39 member 4)
- MGAT1 (alpha-1,3-mannosyl-glycoprotein 2-beta-N-acetylglucosaminyltransferase)
- STS (steroid sulfatase)
- SLC9A6 (solute carrier family 9 member A6)
- FGL2 (fibrinogen like 2)
- STX18 (syntaxin 18)
- MPPE1 (metallophosphoesterase 1)
- MAN2A1 (mannosidase alpha class 2A member 1)
- GABRD (gamma-aminobutyric acid type A receptor subunit delta)
- HTR3A (5-hydroxytryptamine receptor 3A)
- CDC50B (cell division cycle 50 P4-ATPase accessory subunit B)
- CEACAM21 (CEA cell adhesion molecule 21)

Gene set: FUT8
